Organism: Homo sapiens
Source: ChEA3 tissue library, endocrine glands
Content: genes co-expressed with the factor in samples of this tissue

Co-expressed genes (300):
RPS26P30, MTCO2P18, LARP1BP3, CFTRP2, RP1-60G11.1, GAPDHP56, RP11-380N8.6, EEF1A1P40, BCRP9, RP11-408E1.1, HSPA8P13, RP11-56P9.4, RP3-377O6.2, OR4D7P, CYCSP22, CTD-2128F4.1, SRRM1P2, GLYATL3, RP11-89M20.1, CTB-187L3.1, CIR1P3, RP11-373A6.1, FAM90A6P, KRTAP9-8, MED28P5,
MED6P1, OR8H1, RP11-291O7.1, SOCS2P1, KRTAP15-1, RP11-421N10.1, AC002314.4, MTCO2P3, AGGF1P9, SSU72L3, AGGF1P7, OR4Q2, RP11-19P22.2, SEPTIN14P1, PGBD4P4, CTD-2160D9.1, RP11-393K19.1, OR7G2, RP11-583F24.4, RP11-453O22.1, VN1R70P, AC005178.1, RP11-754I20.1, RP11-405F3.2, RP11-10A7.1,
OR51D1, RPL7L1P7, AC113618.2, KATNBL1P4, NDUFA5P5, RP3-378P9.1, LL0XNC01-177E8.2, AC010731.6, CTD-2335L22.6, GU182351.11, LL22NC03-48A11.14, NDUFA12P1, OR5H4P, PPATP2, RP11-118E9.1, RP11-279O22.1, RP11-539D10.1, RP11-656A10.1, RP11-745K9.2, RP11-813B8.2, TRIM60P10Y, TSPY25P, USP9YP8, MTND3P19, RP6-43L17.1,
RP11-769N22.2, OR4A11P, RP11-286H14.2, RP11-359P18.6, OR52E3P, RP11-56P9.5, LLPHP1, NUTF2P8, AC005609.2, DEFB108D, OR5AC2, PAXBP1P1, PGAM1P13, RCC2P2, RP1-300I2.3, RP11-167H9.1, RP11-350G8.4, RP11-402G3.6, RP11-402P6.6, RP11-432M8.14, RP13-34L8.7, RP13-359K18.1, SLC2A13P1, FTLP18, CH507-254M2.6,
PRYP5, OR4A10P, KRTAP19-4, OR4C50P, NMS, MSRB1P1, RP11-501H19.2, OR10AG1, OR4S1, RP11-630H24.4, RP3-437C15.2, RP11-108M12.2, ELK1P1, OR4X1, CTD-2011G17.1, GU182343.1, LL22NC03-84E4.13, DRAXINP1, RP11-346K17.3, RP11-303G3.10, OR5BE1P, OR5AR1, OR10K2, CTC-339O9.2, RP11-280K24.6,
CH507-254M2.5, NMNAT1P4, RP11-12P19.2, OR4C1P, AC098817.5, RP11-598F17.2, UBE2V1P4, RP11-325K19.3, RP11-360K13.2, BUD31P1, EEF1GP6, IGKV2D-38, H4C7, RP11-149P14.1, RP11-140I16.2, MTND1P26, GS1-466O4.5, VN1R65P, OR4C16, ELL2P4, CNOT4P1, RP11-738O11.9, CTD-2356P16.6, RP11-472F21.1, RP11-500M10.1,
RBM22P12, AC004987.10, CTD-2336O2.2, RP11-583F24.7, BRK1P2, CHEK2P3, PRR20FP, RAB28P1, RP1-81D8.6, DEFB108A, RPL12P45, MED15P4, RP11-1109M24.12, OR4C3, BTBD7P2, RP11-626I20.2, CLUHP11, ARAFP2, CTB-60E11.12, RP11-308N19.5, RP11-314A15.3, UBE2Q2P9, EIF4A3P1, OR4A44P, OR5L1,
RP11-347H15.6, OR4A18P, OR2B3, RARRES2P7, RP11-856M7.7, TRAV7, ABC12-47043100G14.2, ABC8-43014700C16.1, ABHD17AP7, AC005042.1, AC005626.3, AC005794.1, AC006070.12, AC006133.3, AC006160.8, AC006328.1, AC006335.10, AC006335.6, AC006366.3, AC006390.4, AC006445.1, AC006499.9, AC006989.2, AC007115.3, AC007322.1,
AC007322.5, AC007322.7, AC007742.3, AC007967.2, AC007967.4, AC008622.1, AC008641.1, AC008834.2, AC009121.1, LINC03052, AC009491.2, AC009892.2, AC009947.2, AC009963.4, AC009969.1, AC010086.5, AC010141.6, AC010141.8, AC010154.2, AC010492.4, AC010518.2, AC010518.3, AC011380.1, AC012005.2, AC012306.2,
AC012363.1, AC015818.6, AC016734.1, AC017019.1, AC018902.1, AC022210.1, AC026449.1, AC055866.1, AC063956.1, AC063956.2, AC069499.1, AC073130.2, AC078974.2, AC087499.8, AC087651.1, AC087651.2, AC091304.1, AC092601.1, AC092628.3, AC097463.2, AC098784.1, AC103563.6, AC104581.1, AC105009.1, AC114755.2,
AC126407.1, AC127391.3, AC133104.2, AC137675.1, AF196972.10, AF228730.5, AF254982.2, AL049872.1, AL133475.1, AL135842.1, AL138751.1, AL158839.1, AL162426.1, AL353997.11, AL356135.1, AL645922.1, AP000457.2, AP000567.27, AP001506.1, AP001888.1, AP006294.2, BPY2, BPY2B, BPY2C, BPY2DP,
BTG4P1, BX682235.1, CCND3P2, CDRT15P2, CDY10P, CDY15P, CDY17P, CDY18P, CDY19P, CDY1B, CDY20P, CDY22P, CDY2B, CDY3P, CDY5P, CDY8P, CDY9P, CH17-184J24.2, CH17-184J24.3, CH17-184J24.4, CH17-184J24.5, CH17-220P3.1, CH17-220P3.2, CH17-220P3.3, CH17-223I5.10

Transcription factor: UNCX (UNC homeobox)
